GO term: positive regulation of cardiocyte differentiation
Species: Sus scrofa
Database: Gene Ontology annotations
Description: Any process that activates or increases the frequency, rate or extent of cardiocyte differentiation.
Identifier: GO:1905209
Synonyms: positive regulation of cardiac cell differentiation; positive regulation of heart cell differentiation; up regulation of cardiac cell differentiation; up regulation of cardiocyte differentiation; up regulation of heart cell differentiation; up-regulation of cardiac cell differentiation
Parent terms: is a positive regulation of cell differentiation; is a positive regulation of multicellular organismal process; is a regulation of cardiocyte differentiation
Regulates: positively regulates cardiocyte differentiation
Child terms with annotated genes: positive regulation of cardioblast differentiation (2); positive regulation of cardiac vascular smooth muscle cell differentiation (1); positive regulation of cardiac muscle cell differentiation (4)
Aspect: biological process
Evidence codes: IEA electronic annotation

Genes annotated directly (1):
- ABI3BP (ABI family member 3 binding protein): involved in, IEA

Further genes annotated to more specific terms (7):
TGFB1, ARRB2, TBX5, MYOCD, TGFB2, MEF2C, GPER1
